xanthophore differentiation
Danio rerio, Gene Ontology annotations

The process in which a relatively unspecialized cell acquires the specialized features of a xanthophore cell. Xanthophores are pigment cells derived from the neural crest. They contain pteridine and/or carotenoid pigments in structures called pterinosomes or xanthosomes. This makes them yellow to orange in appearance.

Identifier: GO:0050936
Synonyms: xanthophore cell differentiation
Parent terms: is a pigment cell differentiation
Aspect: biological process
Evidence codes: IMP mutant phenotype

Genes annotated directly (2):
- csf1ra (colony stimulating factor 1 receptor, a): acts upstream of or within, IMP PMID:10862741; IMP PMID:12538511; IMP PMID:24173565; IMP PMID:25535837; 2 more
- leo1 (LEO1 component of Paf1/RNA polymerase II complex): acts upstream of or within, IMP PMID:20178782
